Pathway: Fructose Intolerance, Hereditary
Species: Mus musculus
Database: PathWhiz, Enrichment Map gene sets
Identifier: PW121913
Note: members projected from human orthologs

Genes (6):
Aldob, Aldoc, Fbp2, Hk1, Pfkm, Tpi1
